Organism: Homo sapiens
Source: DGIdb

Targets (4):
- AR (androgen receptor): DTC
- CYP2C19 (cytochrome P450 family 2 subfamily C member 19): PharmGKB
- MAOB (monoamine oxidase B): inhibitor; DTC, GuideToPharmacology
- MAOA (monoamine oxidase A): inhibitor; ChEMBL, DTC, GuideToPharmacology, TEND, TTD, TdgClinicalTrial

Compound: MOCLOBEMIDE
